Organism: Arabidopsis thaliana
Source: Gene Ontology annotations
Aspect: biological process
Evidence codes: IMP mutant phenotype

Genes annotated directly (2):
- AIL5 (AINTEGUMENTA-like 5): acts upstream of or within, IMP PMID:20405311
- TOR (target of rapamycin): involved in, IMP PMID:21266656

GO term: positive regulation of embryonic development
Any process that activates or increases the frequency, rate or extent of embryonic development.
Identifier: GO:0040019
Synonyms: up regulation of embryonic development; up-regulation of embryonic development; upregulation of embryonic development
Parent terms: is a regulation of embryonic development; is a positive regulation of developmental process; is a positive regulation of multicellular organismal process
Regulates: positively regulates embryo development
